Organism: Homo sapiens
Source: Enrichr library lncHUB lncRNA Co-Expression
Set type: genes whose expression correlates most with the named gene across public RNA-seq samples
Resource: https://amp.pharm.mssm.edu/lnchub/

Genes (100):
- A1CF (APOBEC1 complementation factor)
- ABCC6 (ATP binding cassette subfamily C member 6)
- ABHD14A-ACY1 (ABHD14A-ACY1 readthrough)
- ACAA1 (acetyl-CoA acyltransferase 1)
- ACBD4 (acyl-CoA binding domain containing 4)
- ACMSD (aminocarboxymuconate semialdehyde decarboxylase)
- ACSM2A (acyl-CoA synthetase medium chain family member 2A)
- ACSM2B (acyl-CoA synthetase medium chain family member 2B)
- ACSM5 (acyl-CoA synthetase medium chain family member 5)
- ACY1 (aminoacylase 1)
- ADH6 (alcohol dehydrogenase 6 (class V))
- AFMID (arylformamidase)
- AGMAT (agmatinase (putative))
- AGMO (alkylglycerol monooxygenase)
- AGXT2 (alanine--glyoxylate aminotransferase 2)
- ALDH4A1 (aldehyde dehydrogenase 4 family member A1)
- ALDH6A1 (aldehyde dehydrogenase 6 family member A1)
- ALDH8A1 (aldehyde dehydrogenase 8 family member A1)
- AMT (aminomethyltransferase)
- ANGPTL3 (angiopoietin like 3)
- AOX1 (aldehyde oxidase 1)
- APOM (apolipoprotein M)
- ASPDH (aspartate dehydrogenase domain containing)
- BHMT (betaine--homocysteine S-methyltransferase)
- BHMT2 (betaine--homocysteine S-methyltransferase 2)
- BKGD (beta-keto-L-gulonate decarboxylase)
- BPHL (biphenyl hydrolase like)
- C12orf43 (chromosome 12 open reading frame 43)
- CGREF1 (cell growth regulator with EF-hand domain 1)
- CHDH (choline dehydrogenase)
- CHST13 (carbohydrate sulfotransferase 13)
- CLYBL (citramalyl-CoA lyase)
- CRYL1 (crystallin lambda 1)
- CRYZ (crystallin zeta)
- CYP4A11 (cytochrome P450 family 4 subfamily A member 11)
- CYP4A22 (cytochrome P450 family 4 subfamily A member 22)
- DAO (D-amino acid oxidase)
- DECR2 (2,4-dienoyl-CoA reductase 2)
- DLEC1 (DLEC1 cilia and flagella associated protein)
- DMGDH (dimethylglycine dehydrogenase)
- DPYS (dihydropyrimidinase)
- ECHDC3 (enoyl-CoA hydratase domain containing 3)
- ECHS1 (enoyl-CoA hydratase, short chain 1)
- EHHADH (enoyl-CoA hydratase and 3-hydroxyacyl CoA dehydrogenase)
- FAHD1 (FAH domain containing oxaloacetate decarboxylase 1)
- FMO4 (flavin containing dimethylaniline monoxygenase 4)
- FTCD (formimidoyltransferase cyclodeaminase)
- FUOM (fucose mutarotase)
- GATM (glycine amidinotransferase)
- GLYAT (glycine-N-acyltransferase)
- GLYATL1 (glycine-N-acyltransferase like 1)
- HAAO (3-hydroxyanthranilate 3,4-dioxygenase)
- HAO2 (hydroxyacid oxidase 2)
- HGD (homogentisate 1,2-dioxygenase)
- HMGCL (3-hydroxy-3-methylglutaryl-CoA lyase)
- HNF1A (HNF1 homeobox A)
- HOGA1 (4-hydroxy-2-oxoglutarate aldolase 1)
- HYAL1 (hyaluronidase 1)
- KHK (ketohexokinase)
- KNG1 (kininogen 1)
- LDHD (lactate dehydrogenase D)
- LECT2 (leukocyte cell derived chemotaxin 2)
- MLXIPL (MLX interacting protein like)
- MSRA (methionine sulfoxide reductase A)
- MSRB1 (methionine sulfoxide reductase B1)
- MST1 (macrophage stimulating 1)
- MTARC2 (mitochondrial amidoxime reducing component 2)
- NAT8 (N-acetyltransferase 8 (putative))
- NIT2 (nitrilase family member 2)
- NR1H4 (nuclear receptor subfamily 1 group H member 4)
- PAH (phenylalanine hydroxylase)
- PANK1 (pantothenate kinase 1)
- PBLD (phenazine biosynthesis like protein domain containing)
- PCK1 (phosphoenolpyruvate carboxykinase 1)
- PCK2 (phosphoenolpyruvate carboxykinase 2, mitochondrial)
- PDZK1 (PDZ domain containing 1)
- PECR (peroxisomal trans-2-enoyl-CoA reductase)
- PIPOX (pipecolic acid and sarcosine oxidase)
- PLA2G12B (phospholipase A2 group XIIB)
- PLG (plasminogen)
- PROC (protein C, inactivator of coagulation factors Va and VIIIa)
- PRODH2 (proline dehydrogenase 2)
- RBKS (ribokinase)
- RIDA (reactive intermediate imine deaminase A)
- SARDH (sarcosine dehydrogenase)
- SERPINF2 (serpin family F member 2)
- SHMT1 (serine hydroxymethyltransferase 1)
- SLC17A1 (solute carrier family 17 member 1)
- SLC23A1 (solute carrier family 23 member 1)
- SLC26A1 (solute carrier family 26 member 1)
- SLC2A2 (solute carrier family 2 member 2)
- SLC39A5 (solute carrier family 39 member 5)
- SMLR1 (small leucine rich protein 1)
- SUGCT (succinyl-CoA:glutarate-CoA transferase)
- TEX56P (testis expressed 56, pseudogene)
- TMEM176B (transmembrane protein 176B)
- TMEM82 (transmembrane protein 82)
- TTC38 (tetratricopeptide repeat domain 38)
- UGT2B7 (UDP glucuronosyltransferase family 2 member B7)
- UPB1 (beta-ureidopropionase 1)

Gene list: LINC02675
